Disease: encephalopathy, acute, infection-induced (herpes-specific), susceptibility to, 1
Species: Homo sapiens
Database: GenCC gene-disease validity submissions
Identifier: MONDO:0024563

Genes (1):
- UNC93B1 (unc-93B1 regulator of TLR signaling): strong (autosomal recessive, Labcorp Genetics (formerly Invitae)) PMID:16973841 PMID:20553844; moderate (autosomal recessive, PanelApp Australia) PMID:16973841 PMID:29768176
